Disease: Treacher Collins syndrome 4
Species: Rattus norvegicus
Database: Alliance of Genome Resources disease annotations
Description: A Treacher Collins syndrome that is characterized by craniofacial dysmorphisms including downslanting palpebral fissures, malar and mandibular hypoplasia, and microtia and that has material basis in heterozygous mutation in the POLR1B gene on chromosome 2q14.
Identifier: DOID:0080792
Synonyms: POLR1B-RELATED CONDITION; TCS4
Parent terms: is a Treacher Collins syndrome
Evidence codes: IEA electronic annotation

Associated genes (1):
- Polr1b (RNA polymerase I subunit B): implicated via orthology, IEA based on POLR1B (Hsa)
